microRNA set: SLC17A3
Species: Homo sapiens
Database: miEAA, miRTarBase mature

microRNAs (1):
hsa-miR-335-5p
